# WP_BENZO_A_PYRENE_METABOLISM

Organism: Homo sapiens
Source: MSigDB 2026.2.Hs, WikiPathways

Benzo a pyrene metabolism

Members (9):
CYP3A4 CYP1A1 AKR1C1 CYP1B1 AKR1C3 AKR1A1 AKR1C4 EPHX1 AKR1C2

Exact source: WP696
